Structure: eye (part 2 of 7)
Species: Mus musculus
Database: Alliance of Genome Resources curated wild-type expression
Identifier: EMAPA:16198
Parent terms: is a sensory organ; part of head; part of visual system
Child terms with annotated genes: optic sulcus (7); optic eminence (18); optic pit (22); optic vesicle (150); lens placode (72); eye mesenchyme (149); optic cup (267); optic stalk (143); lens pit (121); eye surface ectoderm (29); cornea (628); lens vesicle (271); perioptic mesenchyme (95); retina (4953); hyaloid cavity (72); optic chiasma (52); eyelid (197); lens (1170); extrinsic ocular pre-muscle mass (17); conjunctival sac (73); intrinsic ocular muscle (1); sclera (74); optic choroid (54); presumptive iris (19); eye gland (410); eye muscle (177); eye surface region (198); lacrimal gland bud (8); uvea (189); eye epithelium (1013); eye neural ectoderm (17); eye anterior segment (1530); eye posterior segment (4959); aqueous drainage system (1); canthus (1); eye chamber (22); corneo-scleral junction (3); lens primordium (336); eye vasculature (25)
Aspect: anatomical structure
Further genes annotated only to more specific terms: 3246

Genes expressed here, continued:
- Cep78: (TS27, RT-PCR) PMID:27588451; (TS28, RT-PCR) PMID:27588451; 1 more
- Cep83: (TS28, knock-in reporter) PMID:24194600
- Cep97: (TS28, knock-in reporter) PMID:24194600
- Cer1: (TS28, RT-PCR); (TS22, RNA in situ) PMID:14681479
- Cerk: (TS22, RNA in situ) PMID:14681479; (TS27, RT-PCR) PMID:23142158; 3 more
- Cerkl (ceramide kinase-like): (TS27, RT-PCR) PMID:23142158; (TS28, RT-PCR) PMID:23142158; 2 more
- Cers5 (ceramide synthase 5): (TS28, knock-in reporter) PMID:24194600
- Cert1 (ceramide transporter 1): (TS22, RNA in situ) PMID:14681479
- Ces2g: (TS22, RNA in situ) PMID:14681479
- Cfap144: (TS28, RT-PCR) PMID:30279523
- Cfap161: (TS28, RT-PCR) PMID:34172766
- Cfap206 (cilia and flagella associated protein 206): (TS28, RT-PCR) PMID:32376681; (TS28, RNA in situ) PMID:32376681
- Cfap298: (TS17, RNA in situ) PMID:12466854; (TS22, RNA in situ) PMID:12466854; 1 more
- Cfap410: (TS17, RNA in situ) PMID:12466854; (TS28, RT-PCR) PMID:12466854; 2 more
- Cfap68: (TS28, knock-in reporter) PMID:24194600
- Cfap69 (cilia and flagella associated protein 69): (TS28, knock-in reporter) PMID:24194600
- Cfi: (TS28, RT-PCR)
- Cftr: (TS28, RT-PCR)
- Cgn: (TS28, knock-in reporter) PMID:24194600
- Chaf1b: (TS22, RNA in situ) PMID:12466854; (TS22, RNA in situ) PMID:14681479; 2 more
- Chd2: (TS19, knock-in reporter) PMID:18386809; (TS22, RNA in situ) PMID:14681479
- Chd7: (TS22, RNA in situ) PMID:16207732; (TS20, RNA in situ) PMID:30277262; 1 more
- Chd8: (TS20, RNA in situ) PMID:30277262
- Chdh: (TS22, RNA in situ) PMID:14681479
- Chga: (TS28, RT-PCR)
- Chgb: (TS28, RT-PCR)
- Chi3l1: (TS28, RT-PCR) PMID:25294623
- Chic2: (TS28, knock-in reporter) PMID:24194600
- Chil3: (TS28, RT-PCR) PMID:25294623
- Chil4: (TS28, RT-PCR) PMID:25294623
- Chkb: (TS22, RNA in situ) PMID:14681479
- Chmp4c: (TS28, knock-in reporter) PMID:24194600
- Chn1 (chimerin 1): (TS28, knock-in reporter) PMID:24194600
- Chodl: (TS17, RNA in situ) PMID:12466854; (TS22, RNA in situ) PMID:14681479; 1 more
- Chrac1: (TS28, knock-in reporter) PMID:24194600
- Chrd: (TS22, RNA in situ) PMID:14681479
- Chrm3: (TS22, RNA in situ) PMID:14681479
- Chrm4: (TS22, RNA in situ) PMID:14681479
- Chrna2 (cholinergic receptor nicotinic alpha 2 subunit): (TS28, RT-PCR)
- Chrna4: (TS22, RNA in situ) PMID:14681479
- Chrnb2: (TS22, RNA in situ) PMID:14681479
- Chrnb4: (TS22, RNA in situ) PMID:14681479
- Chst1: (TS22, RNA in situ) PMID:14681479
- Chst15: (TS22, RNA in situ) PMID:14681479
- Chst2: (TS28, northern) PMID:9712885; (TS22, RNA in situ) PMID:14681479
- Chst3: (TS28, RT-PCR)
- Chst8: (TS28, knock-in reporter) PMID:24194600
- Chtf18: (TS28, knock-in reporter) PMID:24194600
- Chuk: (TS28, RT-PCR)
- Cidec: (TS28, RT-PCR)
- Cilk1: (TS28, knock-in reporter) PMID:24194600
- Cisd1: (TS28, RT-PCR) PMID:17376863
- Cited1: (TS19, RNA in situ) PMID:24146773; (TS19, RNA in situ) PMID:20059953; 2 more
- Cited2: (TS22, RNA in situ) PMID:14681479
- Ciz1: (TS28, RT-PCR) PMID:22366453
- Ckb: (TS22, RNA in situ) PMID:14681479; (TS28, knock-in reporter) PMID:24194600
- Ckm: (TS22, RNA in situ) PMID:14681479
- Ckmt1: (TS22, RNA in situ) PMID:14681479
- Clca2: (TS28, RT-PCR)
- Clcc1: (TS28, knock-in reporter) PMID:24194600
- Cldn14: (TS28, RT-PCR) PMID:12466854; (TS22, RNA in situ) PMID:12466854
- Cldn17: (TS17, RNA in situ) PMID:12466854
- Cldn4: (TS28, RT-PCR) PMID:20844758
- Cldn6: (TS28, RT-PCR) PMID:18213590
- Cldn8: (TS22, RNA in situ) PMID:14681479; (TS22, RNA in situ) PMID:12466854
- Clgn: (TS28, RT-PCR)
- Clic6: (TS22, RNA in situ) PMID:12466854; (TS17, RNA in situ) PMID:12466854
- Cln3: (TS22, RNA in situ) PMID:25303899
- Cln5: (TS22, RNA in situ) PMID:25303899
- Clpx: (TS28, knock-in reporter) PMID:24194600
- Clrn1: (TS28, knock-in reporter) PMID:24194600; (TS28, RT-PCR) PMID:19539019
- Clrn2: (TS28, RT-PCR) PMID:31448880
- Clu: (TS22, RNA in situ) PMID:14681479; (TS22, RNA in situ) PMID:8354695; 3 more
- Clvs1: (TS28, knock-in reporter) PMID:24194600
- Clybl: (TS22, RNA in situ) PMID:14681479
- Cmas: (TS22, RNA in situ) PMID:14681479
- Cmklr1: (TS22, immunohistochemistry) PMID:19996735
- Cmklr2: (TS27, RT-PCR) PMID:24589776; (TS28, RT-PCR) PMID:24589776
- Cmtr2: (TS28, knock-in reporter) PMID:24194600
- Cnbp: (TS28, knock-in reporter) PMID:24194600; (TS28, RT-PCR)
- Cndp1: (TS22, RNA in situ) PMID:14681479
- Cnga3: (TS28, knock-in reporter) PMID:24194600
- Cnih1: (TS22, RNA in situ) PMID:14681479
- Cnih2 (cornichon family AMPA receptor auxiliary protein 2): (TS28, knock-in reporter) PMID:24194600; (TS22, RNA in situ) PMID:14681479
- Cnih3: (TS22, RNA in situ) PMID:14681479
- Cnmd: (TS27, northern) PMID:11357195; (TS28, northern) PMID:10213081; 1 more
- Cnot1: (TS22, RNA in situ) PMID:14681479
- Cnot6: (TS22, RNA in situ) PMID:14681479
- Cnot9: (TS15, RNA in situ) PMID:24146773; (TS15, RNA in situ) PMID:20059953; 2 more
- Cnppd1: (TS28, knock-in reporter) PMID:24194600
- Cnr1: (TS28, RT-PCR); (TS28, knock-in reporter) PMID:24194600; 1 more
- Cntf (ciliary neurotrophic factor): (TS22, RNA in situ) PMID:14681479; (TS28, knock-in reporter) PMID:24194600
- Cntn1: (TS22, RNA in situ) PMID:14681479
- Cntn2: (TS28, western) PMID:8089271
- Cntn3 (contactin 3): (TS22, RNA in situ) PMID:14681479
- Col11a2: (TS28, RT-PCR) PMID:7836472
- Col12a1: (TS28, RNase protection) PMID:10419532; (TS28, western) PMID:8334298
- Col18a1: (TS22, RNA in situ) PMID:14681479; (TS28, RT-PCR) PMID:12466854; 1 more
- Col19a1: (TS28, RT-PCR) PMID:9202028
- Col1a1: (TS21, northern) PMID:8944545; (TS22, northern) PMID:8944545; 7 more
- Col24a1: (TS24, RNA in situ) PMID:12874293; (TS23, RNA in situ) PMID:12874293
- Col27a1: (TS28, RT-PCR) PMID:12714037; (TS22, RNA in situ) PMID:12714037
- Col2a1: (TS20, immunohistochemistry) PMID:1879364; (TS27, northern) PMID:9112989; 6 more
- Col4a1: (TS27, northern) PMID:7678834; (TS28, northern) PMID:7678834; 2 more
- Col4a3 (collagen, type IV, alpha 3): (TS28, knock-in reporter) PMID:24194600
- Col4a5 (collagen, type IV, alpha 5): (TS28, knock-in reporter) PMID:24194600
- Col6a1: (TS17, RNA in situ) PMID:12466854; (TS22, RNA in situ) PMID:14681479; 2 more
- Col6a2: (TS28, knock-in reporter) PMID:24194600; (TS17, RNA in situ) PMID:12466854; 1 more
- Comp: (TS28, RT-PCR) PMID:11052496
- Comt: (TS28, knock-in reporter) PMID:24194600
- Copg1: (TS22, RNA in situ) PMID:14681479
- Cops2: (TS22, RNA in situ) PMID:14681479
- Cops7a: (TS28, knock-in reporter) PMID:24194600
- Coq2: (TS28, knock-in reporter) PMID:24194600
- Coro1a: (TS28, knock-in reporter) PMID:24194600
- Cox15: (TS28, knock-in reporter) PMID:24194600
- Cox4i1: (TS22, RNA in situ) PMID:14681479; (TS28, RT-PCR)
- Cox4i2: (TS22, RNA in situ) PMID:14681479
- Cox5a: (TS22, RNA in situ) PMID:14681479
- Cox6a1: (TS22, RNA in situ) PMID:14681479
- Cox6b1: (TS22, RNA in situ) PMID:14681479
- Cox6c: (TS22, RNA in situ) PMID:14681479
- Cox7a2l: (TS22, RNA in situ) PMID:14681479
- Cox7b: (TS22, RNA in situ) PMID:14681479
- Cox7c: (TS28, knock-in reporter) PMID:24194600
- Coxfa4: (TS22, RNA in situ) PMID:14681479
- Cp (ceruloplasmin): (TS28, knock-in reporter) PMID:24194600; (TS28, RT-PCR)
- Cpd: (TS22, RNA in situ) PMID:14681479
- Cpe: (TS22, RNA in situ) PMID:14681479
- Cpne5: (TS28, western) PMID:18614158
- Cpt1a: (TS22, RNA in situ) PMID:14681479
- Cpt1c: (TS22, RNA in situ) PMID:14681479; (TS28, knock-in reporter) PMID:24194600
- Cpt2: (TS22, RNA in situ) PMID:14681479
- Cpxm1 (carboxypeptidase X, M14 family member 1): (TS22, RNA in situ) PMID:14681479
- Cpz: (TS22, RNA in situ) PMID:14681479
- Cr1l: (TS28, knock-in reporter) PMID:24194600; (TS28, RT-PCR)
- Crabp1: (TS22, RNA in situ) PMID:14681479; (TS17, RNA in situ) PMID:1966045; 1 more
- Cracr2a: (TS28, knock-in reporter) PMID:24194600
- Cradd: (TS19, knock-in reporter) PMID:15865046; (TS20, knock-in reporter) PMID:15865046
- Crat: (TS22, RNA in situ) PMID:14681479
- Crb1: (TS28, RT-PCR) PMID:14684155; (TS22, RNA in situ) PMID:14681479
- Crbn: (TS28, knock-in reporter) PMID:24194600
- Creb5: (TS19, RNA in situ) PMID:20059953
- Crebzf: (TS22, RNA in situ) PMID:14681479
- Crhbp: (TS20, RNA in situ) PMID:19449303; (TS24, RNA in situ) PMID:19449303
- Crim1: (TS17, RNA in situ) PMID:10842084; (TS23, RNA in situ) PMID:10842084; 7 more
- Crip1: (TS28, RT-PCR)
- Cript (cysteine-rich PDZ-binding protein): (TS28, knock-in reporter) PMID:24194600
- Crot: (TS28, RT-PCR) PMID:28335007; (TS22, RNA in situ) PMID:28335007
- Crtc2: (TS19, RNA in situ) PMID:20059953; (TS17, RNA in situ) PMID:20059953
- Crx: (TS21, RT-PCR) PMID:11468275; (TS20, RT-PCR) PMID:11468275; 7 more
- Cry2: (TS22, RNA in situ) PMID:14681479
- Cryaa (crystallin, alpha A): (TS19, RT-PCR) PMID:10603348; (TS28, RT-PCR) PMID:12466854; 5 more
- Cryab: (TS23, RT-PCR) PMID:12446761
- Cryba1: (TS22, RT-PCR) PMID:10585769; (TS23, RT-PCR) PMID:10585769; 3 more
- Cryba2: (TS19, RT-PCR) PMID:10603348; (TS25, RT-PCR) PMID:10603348
- Cryba4: (TS25, RT-PCR) PMID:10603348
- Crybb1: (TS19, RT-PCR) PMID:10603348; (TS25, RT-PCR) PMID:10603348; 1 more
- Crybb2: (TS25, RT-PCR) PMID:10603348
- Crybb3: (TS28, knock-in reporter) PMID:24194600; (TS25, RT-PCR) PMID:10603348; 1 more
- Cryga: (TS24, RT-PCR) PMID:1623964; (TS22, RT-PCR) PMID:10585769; 10 more
- Crygb: (TS23, RT-PCR) PMID:12446761; (TS28, northern) PMID:3792630; 8 more
- Crygc: (TS28, knock-in reporter) PMID:24194600; (TS23, RT-PCR) PMID:12446761; 9 more
- Crygd: (TS24, RT-PCR) PMID:1623964; (TS23, RT-PCR) PMID:12446761; 8 more
- Cryge (crystallin, gamma E): (TS24, RT-PCR) PMID:1623964; (TS21, RT-PCR) PMID:30802441; 7 more
- Crygf: (TS27, nuclease S1) PMID:3792630; (TS28, RT-PCR) PMID:1623964; 10 more
- Crygs: (TS28, knock-in reporter) PMID:24194600
- Crym (crystallin, mu): (TS28, knock-in reporter) PMID:24194600
- Cryzl1: (TS22, RNA in situ) PMID:14681479; (TS17, RNA in situ) PMID:12466854; 1 more
- Cs: (TS22, RNA in situ) PMID:14681479
- Csf1r (colony stimulating factor 1 receptor): (TS19, RNA in situ) PMID:10381505
- Csgalnact1: (TS22, RNA in situ) PMID:14681479
- Csl: (TS22, RNA in situ) PMID:14681479
- Csnk2a1: (TS28, RT-PCR); (TS22, RNA in situ) PMID:14681479
- Csnk2a2: (TS22, RNA in situ) PMID:14681479
- Csrp1: (TS22, RNA in situ) PMID:14681479
- Cst3: (TS27, RNA in situ) PMID:19449303; (TS24, RNA in situ) PMID:19449303
- Cst6: (TS28, RT-PCR) PMID:12393798
- Cstb: (TS17, RNA in situ) PMID:12466854; (TS22, RNA in situ) PMID:12466854; 1 more
- Ctbp2: (TS20, knock-in reporter) PMID:12101226
- Ctcf (CCCTC-binding factor): (TS28, RT-PCR)
- Ctcfl: (TS22, RNA in situ) PMID:14681479
- Ctdsp1 (CTD small phosphatase 1): (TS28, knock-in reporter) PMID:24194600
- Ctdspl (CTD small phosphatase like): (TS28, knock-in reporter) PMID:24194600
- Ctnna1: (TS22, RNA in situ) PMID:14681479
- Ctnna2: (TS22, RNA in situ) PMID:14681479
- Ctnnb1: (TS22, RNA in situ) PMID:14681479; (TS22, RT-PCR) PMID:27015268; 5 more
- Ctnnd2: (TS16, RNA in situ) PMID:16973151
- Ctps2: (TS22, RNA in situ) PMID:14681479
- Ctsa: (TS22, RNA in situ) PMID:14681479
- Ctsb: (TS18, RNA in situ) PMID:21648018
- Ctsc: (TS28, RT-PCR)
- Ctsd (cathepsin D): (TS18, RNA in situ) PMID:21648018
- Ctsk: (TS28, northern) PMID:8814310
- Ctsl: (TS22, RNA in situ) PMID:14681479
- Cttn: (TS28, knock-in reporter) PMID:24194600
- Cul4a: (TS28, knock-in reporter) PMID:24194600
- Cul5: (TS28, knock-in reporter) PMID:24194600
- Cux1: (TS22, RNA in situ) PMID:14681479
- Cxadr: (TS24, immunohistochemistry) PMID:15979067; (TS28, RT-PCR) PMID:12466854; 1 more
- Cxcl12: (TS24, RNA in situ) PMID:23727298; (TS28, RT-PCR); 3 more
- Cxcl14: (TS22, RNA in situ) PMID:23727298; (TS24, RNA in situ) PMID:23727298
- Cxcr3: (TS28, RT-PCR)
- Cyb5d1: (TS28, knock-in reporter) PMID:24194600
- Cyb5d2 (cytochrome b5 domain containing 2): (TS28, knock-in reporter) PMID:24194600
- Cyb5r3: (TS28, knock-in reporter) PMID:24194600
- Cybb: (TS28, RT-PCR)
- Cygb: (TS28, knock-in reporter) PMID:24194600
- Cyp1b1: (TS22, RNA in situ) PMID:14681479; (TS28, western) PMID:17325023
- Cyp26a1: (TS22, RNA in situ) PMID:14681479; (TS22, RNA in situ) PMID:30786278; 5 more
- Cyp26b1 (cytochrome P450, family 26, subfamily b, polypeptide 1): (TS22, RNA in situ) PMID:14681479
- Cyp2b19: (TS22, RNA in situ) PMID:14681479
- Cyp2u1: (TS28, knock-in reporter) PMID:24194600
- Cyp39a1 (cytochrome P450, family 39, subfamily a, polypeptide 1): (TS22, RNA in situ) PMID:14681479
- Cyp4f13: (TS22, RNA in situ) PMID:14681479
- Cyp51: (TS22, RNA in situ) PMID:14681479; (TS28, RT-PCR) PMID:27008858
- Cyp7b1: (TS28, RT-PCR)
- Cyren: (TS28, knock-in reporter) PMID:24194600
- Cytl1: (TS28, RT-PCR) PMID:17644814; (TS28, RT-PCR) PMID:32736681
- Cyyr1: (TS28, RT-PCR) PMID:12466854
- D16Ertd472e: (TS17, RNA in situ) PMID:12466854; (TS28, RT-PCR) PMID:12466854
- D630023F18Rik: (TS28, RT-PCR) PMID:17540781
- Daam1 (dishevelled associated activator of morphogenesis 1): (TS28, knock-in reporter) PMID:24194600
- Dab1 (disabled 1): (TS22, RNA in situ) PMID:14681479
- Dach1: (TS17, immunohistochemistry) PMID:11025202; (TS28, knock-in reporter) PMID:24194600; 5 more
- Dach2: (TS20, RNA in situ) PMID:11287190
- Dact1: (TS28, RT-PCR) PMID:24681206
- Dact2: (TS14, RNA in situ) PMID:16881060
- Dad1: (TS28, RT-PCR)
- Dag1: (TS28, RT-PCR)
- Dapk1: (TS28, knock-in reporter) PMID:24194600; (TS15, RNA in situ) PMID:16061358
- Dars1 (aspartyl-tRNA synthetase 1): (TS22, RNA in situ) PMID:14681479
- Dazap1: (TS22, RNA in situ) PMID:14681479
- Dbn1: (TS20, knock-in reporter) PMID:24194600; (TS28, knock-in reporter) PMID:24194600
- Dbr1: (TS28, knock-in reporter) PMID:24194600
- Dbt: (TS22, RNA in situ) PMID:14681479
- Dcaf10: (TS28, knock-in reporter) PMID:24194600
- Dclk2: (TS22, RNA in situ) PMID:14681479
- Dcn: (TS22, RNA in situ) PMID:14681479
- Dcps (decapping enzyme, scavenger): (TS28, knock-in reporter) PMID:24194600
- Dct: (TS28, knock-in reporter) PMID:24194600; (TS20, RNA in situ) PMID:7789273; 3 more
- Dctn2: (TS20, knock-in reporter) PMID:24194600; (TS28, knock-in reporter) PMID:24194600
- Ddah2: (TS22, RNA in situ) PMID:14681479
- Ddc: (TS22, RNA in situ) PMID:14681479
- Ddit3: (TS28, knock-in reporter) PMID:24194600
- Ddo: (TS22, RNA in situ) PMID:14681479
- Ddost: (TS22, RNA in situ) PMID:14681479
- Ddt: (TS28, knock-in reporter) PMID:24194600
- Ddx3x: (TS22, RNA in situ) PMID:14681479; (TS28, RT-PCR)
- Ddx5: (TS22, RNA in situ) PMID:14681479; (TS28, immunohistochemistry) PMID:19892877
- Ddx59: (TS19, RNA in situ) PMID:23972372
- Degs1 (delta 4-desaturase, sphingolipid 1): (TS22, RNA in situ) PMID:14681479
- Dennd2d: (TS28, knock-in reporter) PMID:24194600
- Derl3: (TS25, RT-PCR) PMID:11422294
- Des: (TS19, immunohistochemistry) PMID:25220152
- Dgcr2 (DiGeorge syndrome critical region gene 2): (TS28, RT-PCR)
- Dgkd: (TS28, RT-PCR) PMID:17021016
- Dgkg: (TS22, RNA in situ) PMID:14681479
- Dgkz: (TS22, RNA in situ) PMID:14681479
- Dhcr24: (TS22, RNA in situ) PMID:14681479
- Dhh: (TS28, RT-PCR)
- Dhx29: (TS28, knock-in reporter) PMID:24194600
- Dhx30 (DExH-box helicase 30): (TS28, knock-in reporter) PMID:24194600
- Dicer1 (dicer 1, ribonuclease type III): (TS28, knock-in reporter) PMID:24194600
- Dio3: (TS28, northern) PMID:19095741; (TS23, northern) PMID:25232934
- Dip2a: (TS15, RNA in situ) PMID:12137943; (TS17, RNA in situ) PMID:12137943; 2 more
- Dixdc1: (TS19, RNA in situ) PMID:18629627
- Dkk1: (TS20, RNA in situ) PMID:20144607; (TS20, RNA in situ) PMID:10495270; 4 more
- Dkk2: (TS26, RNA in situ) PMID:15053977; (TS20, RT-PCR) PMID:18367164; 4 more
- Dkk3: (TS28, northern) PMID:15527894; (TS22, RNA in situ) PMID:10570958; 5 more
- Dkk4: (TS22, RNA in situ) PMID:14681479
- Dkkl1: (TS24, RNA in situ) PMID:10570958; (TS23, RNA in situ) PMID:10570958; 1 more
- Dld: (TS22, RNA in situ) PMID:14681479
- Dlg1: (TS26, western) PMID:23349879; (TS17, immunohistochemistry) PMID:11238884; 1 more
- Dlg5: (TS28, knock-in reporter) PMID:24194600
- Dll1 (delta like canonical Notch ligand 1): (TS22, RNA in situ) PMID:14681479; (TS19, RNA in situ) PMID:25220152
- Dlst: (TS22, RNA in situ) PMID:14681479
- Dlx1: (TS17, immunohistochemistry) PMID:10516593; (TS22, RNA in situ) PMID:14681479
- Dlx2: (TS22, RNA in situ) PMID:14681479
- Dlx3: (TS22, RNA in situ) PMID:14681479
- Dlx5 (distal-less homeobox 5): (TS22, RNA in situ) PMID:14681479
- Dlx6: (TS22, RNA in situ) PMID:14681479
- Dmap1: (TS28, knock-in reporter) PMID:24194600
- Dmbx1: (TS19, RNA in situ) PMID:12055180; (TS19, RNA in situ) PMID:12111214; 1 more
- Dmrta2: (TS17, RNA in situ) PMID:22923088; (TS22, RNA in situ) PMID:14681479
- Dmtf1l: (TS19, RNA in situ) PMID:20059953; (TS19, RNA in situ) PMID:24146773
- Dnaja1: (TS28, knock-in reporter) PMID:24194600
- Dnaja4: (TS28, knock-in reporter) PMID:24194600
- Dnajb12: (TS28, knock-in reporter) PMID:24194600
- Dnajb3: (TS28, knock-in reporter) PMID:24194600
- Dnajb6: (TS28, northern) PMID:10021343
- Dnajb9: (TS22, RNA in situ) PMID:14681479
- Dnajc14: (TS28, knock-in reporter) PMID:24194600
- Dnajc16: (TS28, knock-in reporter) PMID:24194600
- Dnajc2 (DnaJ heat shock protein family (Hsp40) member C2): (TS28, RT-PCR)
- Dnajc28 (DnaJ heat shock protein family (Hsp40) member C28): (TS28, knock-in reporter) PMID:24194600
- Dnajc3: (TS28, RT-PCR)
- Dnajc30: (TS28, knock-in reporter) PMID:24194600
- Dnajc7: (TS28, knock-in reporter) PMID:24194600
- Dnajc9 (DnaJ heat shock protein family (Hsp40) member C9): (TS28, knock-in reporter) PMID:24194600
- Dnase2b: (TS28, RT-PCR) PMID:22002806; (TS27, RT-PCR) PMID:22002806; 1 more
- Dnm2: (TS28, knock-in reporter) PMID:24194600
- Dnmt3l: (TS28, RT-PCR) PMID:12466854; (TS17, RNA in situ) PMID:12466854; 1 more
- Dnttip1: (TS28, knock-in reporter) PMID:24194600
- Dock6: (TS28, RT-PCR) PMID:21820096
- Donson (downstream neighbor of SON): (TS17, RNA in situ) PMID:12466854; (TS28, RT-PCR) PMID:12466854
- Dop1b: (TS17, RNA in situ) PMID:12466854; (TS22, RNA in situ) PMID:12466854; 1 more
- Dpf1: (TS28, knock-in reporter) PMID:24194600
- Dpf2: (TS22, RNA in situ) PMID:14681479; (TS17, RNA in situ) PMID:20059953; 1 more
- Dpm1: (TS22, RNA in situ) PMID:14681479
- Dpm2: (TS28, knock-in reporter) PMID:24194600
- Dpm3: (TS28, knock-in reporter) PMID:24194600
- Dpysl2: (TS22, RNA in situ) PMID:14681479
- Dpysl3: (TS22, RNA in situ) PMID:14681479
- Dpysl4: (TS22, RNA in situ) PMID:14681479
- Dram2: (TS28, knock-in reporter) PMID:24194600
- Drd1: (TS28, RT-PCR); (TS22, RNA in situ) PMID:14681479
- Drd2: (TS28, RT-PCR)
- Drd3: (TS28, RT-PCR)
- Drd4: (TS28, RT-PCR)
- Drd5: (TS28, RT-PCR)
- Drp2: (TS28, RT-PCR)
- Dsc2: (TS28, RT-PCR)
- Dsc3: (TS28, knock-in reporter) PMID:24194600
- Dscam: (TS22, RNA in situ) PMID:12466854; (TS22, RNA in situ) PMID:11237714; 1 more
- Dsel: (TS21, RNA in situ) PMID:20485507
- Dsp: (TS15, RNA in situ) PMID:17576135
- Dstn: (TS28, knock-in reporter) PMID:24194600
- Dtd1 (D-tyrosyl-tRNA deacylase 1): (TS22, RNA in situ) PMID:14681479
- Dtx1: (TS22, RNA in situ) PMID:14681479
- Dusp1: (TS22, RNA in situ) PMID:14681479
- Dusp10: (TS22, RNA in situ) PMID:14681479
- Dusp14: (TS22, RNA in situ) PMID:14681479
- Dusp16: (TS28, RT-PCR) PMID:27914912; (TS22, RNA in situ) PMID:14681479
- Dusp9 (dual specificity phosphatase 9): (TS22, RNA in situ) PMID:14681479
- Dvl2: (TS28, RT-PCR)
- Dvl3: (TS28, RT-PCR)
- Dyrk1a: (TS25, western) PMID:9878567; (TS28, RT-PCR) PMID:12466854; 4 more
- Dyrk2: (TS28, northern) PMID:11159515
- Dyrk3: (TS28, northern) PMID:11159515
- Dytn: (TS28, RT-PCR) PMID:17233888
- Dzank1: (TS28, knock-in reporter) PMID:24194600
- E130119H09Rik: (TS23, RNA in situ) PMID:21267068
- E2f1: (TS27, RT-PCR) PMID:22714890; (TS23, RT-PCR) PMID:22714890; 4 more
- E2f3: (TS25, RT-PCR) PMID:22714890; (TS27, western) PMID:22714890; 5 more
- E2f4 (E2F transcription factor 4): (TS26, western) PMID:22714890; (TS27, RT-PCR) PMID:22714890; 5 more
- E2f5: (TS26, western) PMID:22714890; (TS27, RT-PCR) PMID:22714890; 4 more
- E2f6: (TS22, RNA in situ) PMID:14681479
- E4f1: (TS22, RNA in situ) PMID:14681479
- Eaf1 (ELL associated factor 1): (TS28, knock-in reporter) PMID:24194600
- Eaf2: (TS23, RNA in situ) PMID:14517999
- Ebf1: (TS22, RNA in situ) PMID:14681479
- Ebf3: (TS28, RT-PCR) PMID:24786561
- Echdc2: (TS22, RNA in situ) PMID:14681479
- Echs1: (TS22, RNA in situ) PMID:14681479
- Eci2: (TS28, knock-in reporter) PMID:24194600
- Ecm2: (TS21, RT-PCR) PMID:30802441
- Ecrg4: (TS28, RT-PCR) PMID:21349154
- Edar: (TS22, RNA in situ) PMID:12972005; (TS20, RNA in situ) PMID:12972005
- Edn1: (TS28, RT-PCR); (TS20, RNA in situ) PMID:8575440
- Ednra: (TS28, knock-in reporter) PMID:24194600
- Ednrb: (TS21, knock-in reporter) PMID:12812796
- Eef1a1: (TS28, RT-PCR)
- Eef1a2: (TS28, RT-PCR)
- Eef1akmt2: (TS28, knock-in reporter) PMID:24194600
- Eef1b2: (TS28, RT-PCR) PMID:24589776; (TS27, RT-PCR) PMID:24589776
- Efemp1: (TS28, RT-PCR) PMID:12915309; (TS28, knock-in reporter) PMID:24194600
- Efemp2: (TS28, RT-PCR)
- Efna1: (TS22, RNA in situ) PMID:14681479
- Efna2: (TS22, RNA in situ) PMID:14681479
- Efna3: (TS22, RNA in situ) PMID:14681479
- Efna5: (TS14, RNA in situ) PMID:8903354; (TS24, RNA in situ) PMID:11830579; 1 more
- Efnb1: (TS22, RNA in situ) PMID:14681479
- Efnb2: (TS21, immunohistochemistry) PMID:15240555
- Efs (embryonal Fyn-associated substrate): (TS28, RT-PCR)
- Egf: (TS28, RT-PCR)
- Egr1: (TS21, immunohistochemistry) PMID:28778995; (TS19, RNA in situ) PMID:24146773; 1 more
- Ehhadh: (TS22, RNA in situ) PMID:14681479
- Ehmt2: (TS22, RNA in situ) PMID:14681479
- Ei24: (TS28, RT-PCR)
- Eif1b: (TS28, knock-in reporter) PMID:24194600
- Eif4g2: (TS28, knock-in reporter) PMID:24194600
- Eif5a: (TS21, immunohistochemistry) PMID:20458750
- Elavl1: (TS28, knock-in reporter) PMID:24194600
- Elavl2: (TS28, RT-PCR)
- Elf1: (TS22, RNA in situ) PMID:14681479
- Elf2: (TS22, RNA in situ) PMID:14681479
- Elf3: (TS21, RNA in situ) PMID:11025204; (TS24, RNA in situ) PMID:11025204; 1 more
- Elfn1: (TS28, knock-in reporter) PMID:24194600
- Elfn2: (TS28, knock-in reporter) PMID:24194600
- Elk1: (TS22, RNA in situ) PMID:14681479
- Elk3 (ETS transcription factor ELK3): (TS22, RNA in situ) PMID:14681479
- Ell2: (TS19, RNA in situ) PMID:20059953; (TS19, RNA in situ) PMID:24146773; 2 more
- Elof1: (TS28, knock-in reporter) PMID:24194600
- Elovl4: (TS28, RT-PCR) PMID:15028285; (TS27, RT-PCR) PMID:15028285; 2 more
- Elovl5: (TS22, RNA in situ) PMID:14681479
- Elovl6: (TS22, RNA in situ) PMID:14681479
- Elp4: (TS20, RNA in situ) PMID:11889558
- Emc6: (TS28, knock-in reporter) PMID:24194600
- Emc8: (TS28, knock-in reporter) PMID:24194600
- Emilin1: (TS28, RT-PCR) PMID:14996434; (TS28, northern) PMID:12475644
- Emilin2: (TS28, RT-PCR) PMID:14996434
- Emilin3: (TS28, RT-PCR) PMID:22334695; (TS22, RNA in situ) PMID:22334695
- Eml4: (TS26, RNA in situ) PMID:17196341; (TS23, RNA in situ) PMID:17196341
- Emp1: (TS24, RNA in situ) PMID:30786278; (TS17, RNA in situ) PMID:30786278; 1 more
- En1: (TS28, RT-PCR)
- En2: (TS28, RT-PCR)
- Enc1: (TS22, RNA in situ) PMID:14681479
- Eno1 (enolase 1, alpha non-neuron): (TS22, RNA in situ) PMID:14681479
- Eno2: (TS28, RT-PCR); (TS22, RNA in situ) PMID:14681479
- Eno3: (TS22, RNA in situ) PMID:14681479; (TS28, RT-PCR)
- Enox1: (TS28, knock-in reporter) PMID:24194600
- Enpp2: (TS19, RNA in situ) PMID:20059953; (TS17, RNA in situ) PMID:20059953; 2 more
- Enpp5 (ectonucleotide pyrophosphatase/phosphodiesterase 5): (TS28, knock-in reporter) PMID:24194600
- Entpd3: (TS22, RNA in situ) PMID:14681479
- Entpd4 (ectonucleoside triphosphate diphosphohydrolase 4): (TS22, RNA in situ) PMID:14681479
- Entpd6: (TS22, RNA in situ) PMID:14681479
- Eomes: (TS22, RNA in situ) PMID:14681479
- Epas1: (TS28, RT-PCR) PMID:12606578; (TS28, knock-in reporter) PMID:24194600
- Epb41: (TS28, knock-in reporter) PMID:24194600
- Epb41l1: (TS28, knock-in reporter) PMID:24194600
- Epcip: (TS28, RT-PCR) PMID:12466854; (TS17, RNA in situ) PMID:12466854
- Epha3: (TS22, RNA in situ) PMID:14681479
- Epha4: (TS27, immunohistochemistry) PMID:14516691; (TS22, RNA in situ) PMID:14681479; 3 more
- Epha5: (TS25, knock-in reporter) PMID:19326470; (TS15, RNA in situ) PMID:9221918; 2 more
- Epha7: (TS13, RNA in situ) PMID:8541219; (TS22, RNA in situ) PMID:14681479
- Ephb1: (TS22, RNA in situ) PMID:14681479
- Ephb2: (TS15, immunohistochemistry) PMID:8134103; (TS17, immunohistochemistry) PMID:8134103; 2 more
- Ephb4: (TS28, RT-PCR)
- Ephb6: (TS22, RNA in situ) PMID:14681479
- Ephx2: (TS22, RNA in situ) PMID:14681479
- Epn3: (TS28, knock-in reporter) PMID:24194600
- Eps8l2 (EPS8-like 2): (TS28, knock-in reporter) PMID:24194600
- Epyc: (TS23, RNA in situ) PMID:21267068
- Erap1: (TS28, RT-PCR)
- Erbb2: (TS23, immunohistochemistry) PMID:42060361; (TS21, immunohistochemistry) PMID:42060361; 1 more
- Erbb3: (TS28, RT-PCR)
- Ercc3: (TS23, RNA in situ) PMID:7805288
- Erf: (TS28, knock-in reporter) PMID:24194600
- Erg: (TS19, RNA in situ) PMID:20059953; (TS28, RT-PCR) PMID:12466854; 2 more
- Erh: (TS22, RNA in situ) PMID:14681479
- Eri1: (TS19, RNA in situ) PMID:20059953
- Eri3: (TS28, knock-in reporter) PMID:24194600
- Ermp1: (TS28, knock-in reporter) PMID:24194600
- Esco2: (TS22, RNA in situ) PMID:14681479
- Esd: (TS22, RNA in situ) PMID:14681479
- Esp8: (TS21, RT-PCR) PMID:30802441
- Esr1 (estrogen receptor 1 (alpha)): (TS22, RNA in situ) PMID:14681479; (TS28, RT-PCR)
- Esrp1: (TS20, RNA in situ) PMID:23233200
- Esrra: (TS28, knock-in reporter) PMID:24194600
- Esrrg: (TS28, RT-PCR)
- Etfa: (TS22, RNA in situ) PMID:14681479
- Etfb: (TS22, RNA in situ) PMID:14681479
- Etl4: (TS20, knock-in reporter) PMID:9706697; (TS17, knock-in reporter) PMID:9706697; 4 more
- Ets1: (TS22, RNA in situ) PMID:14681479; (TS22, RNA in situ) PMID:33460639
- Ets2: (TS28, RT-PCR) PMID:12466854; (TS19, RNA in situ) PMID:20059953; 1 more
- Etv1: (TS19, RNA in situ) PMID:20059953; (TS24, RNA in situ) PMID:19449303; 1 more
- Etv5 (ets variant 5): (TS19, RNA in situ) PMID:24146773; (TS19, RNA in situ) PMID:20059953; 4 more
- Eva1c: (TS28, RT-PCR) PMID:12466854; (TS22, RNA in situ) PMID:12466854; 1 more
- Exoc8: (TS28, knock-in reporter) PMID:24194600
- Exosc8: (TS28, knock-in reporter) PMID:24194600
- Extl3: (TS22, RNA in situ) PMID:14681479
- Eya1: (TS17, RT-PCR) PMID:11700312; (TS15, RNA in situ) PMID:9006082; 6 more
- Eya2: (TS15, RNA in situ) PMID:9006082; (TS17, RT-PCR) PMID:11700312; 7 more
- Eya3: (TS17, RT-PCR) PMID:11700312; (TS17, RNA in situ) PMID:9006082; 2 more
- Ezh2: (TS19, RNA in situ) PMID:20059953; (TS28, RT-PCR); 1 more
- Ezr: (TS22, RNA in situ) PMID:14681479; (TS28, RT-PCR); 1 more
- F13a1: (TS28, knock-in reporter) PMID:24194600
- F2rl1 (F2R like trypsin receptor 1): (TS28, RT-PCR) PMID:20152175
- F7: (TS28, RT-PCR)
- F8: (TS28, RT-PCR)
- Fabp3: (TS28, RT-PCR); (TS22, RNA in situ) PMID:14681479
- Fabp6: (TS28, RT-PCR)
- Fadd: (TS28, RT-PCR)
- Fads1: (TS22, RNA in situ) PMID:14681479; (TS28, knock-in reporter) PMID:24194600
- Faf1: (TS28, RT-PCR)
- Fah: (TS22, RNA in situ) PMID:14681479
- Faim2: (TS28, RT-PCR)
- Fam114a2: (TS22, RNA in situ) PMID:14681479
- Fam120b: (TS28, knock-in reporter) PMID:24194600
- Fam124b: (TS20, immunohistochemistry) PMID:23285124
- Fam161a: (TS28, knock-in reporter) PMID:24194600
- Fam181a: (TS19, RNA in situ) PMID:26407640; (TS16, RNA in situ) PMID:26407640; 3 more
- Fam20c: (TS28, knock-in reporter) PMID:24194600
- Fam217b: (TS28, knock-in reporter) PMID:24194600
- Fam3b: (TS17, RNA in situ) PMID:12466854
- Fars2: (TS22, RNA in situ) PMID:14681479
- Farsb (phenylalanyl-tRNA synthetase, beta subunit): (TS22, RNA in situ) PMID:14681479
- Fas: (TS28, RT-PCR) PMID:27008858; (TS28, RT-PCR)
- Fasl: (TS28, RT-PCR)
- Fasn: (TS22, RNA in situ) PMID:14681479
- Fastkd5: (TS28, knock-in reporter) PMID:24194600
- Fat3: (TS28, RT-PCR) PMID:31202927
- Fbln2: (TS17, RNA in situ) PMID:30786278
- Fbn2: (TS21, RNA in situ) PMID:7744963
